Organism: Aspergillus nidulans FGSC A4
Source: Gene Ontology annotations
Aspect: biological process
Evidence codes: IBA biological aspect of ancestor; IEA electronic annotation

Genes annotated directly (1):
- ANIA_04412 (ATP-dependent RNA helicase MTR4): involved in, IBA; IEA

Genes annotated directly: involved in, IEA (11):
ANIA_03014 ANIA_03657 ANIA_03812 ANIA_05114 ANIA_06007 ANIA_06111 ANIA_07493 ANIA_10406 ANIA_11250 ANIA_11332 rat1

Genes annotated directly: involved in, IBA (4):
lcl3, ANIA_04958, ANIA_02457, rny1

Further genes annotated to more specific terms (80):
ANIA_00767, ANIA_10164, npl4, ANIA_03739, ANIA_06142, ANIA_05898, ANIA_04631, pan2, cpcB, ANIA_06988, ANIA_05001, ANIA_07474, ANIA_07325, ANIA_02751, ANIA_04530, ANIA_04617, ANIA_04125, ANIA_06902, AN1769, ANIA_01340, ANIA_06244, ANIA_07748, htz1, ANIA_02080, ANIA_06587,
fen1, ANIA_10625, pan3, ANIA_05154, ANIA_04431, ANIA_02213, ANIA_11052, ANIA_09151, ANIA_01944, ANIA_07554, rai1, ANIA_04087, ANIA_10010, ANIA_00874, hulA, vts1, ANIA_05694, ANIA_00242, ANIA_07628, ANIA_03980, ANIA_07714, ANIA_01521, ANIA_07298, ANIA_06893, ANIA_03669,
ANIA_06695, ANIA_06540, ANIA_00505, ANIA_09123, ssdA, ANIA_10228, ANIA_03442, ANIA_01178, ANIA_00646, ANIA_07492, ANIA_00282, ANIA_09338, ANIA_07458, ANIA_04585, ANIA_07746, ANIA_05188, ANIA_10719, ANIA_03034, ANIA_06495, ANIA_02153, ANIA_08845, ANIA_07665, ANIA_07094, ccr4, ANIA_07977,
LSM4, ANIA_02252, ANIA_00653, ANIA_06507, ANIA_04965

GO term: RNA catabolic process
The chemical reactions and pathways resulting in the breakdown of RNA, ribonucleic acid, one of the two main type of nucleic acid, consisting of a long, unbranched macromolecule formed from ribonucleotides joined in 3',5'-phosphodiester linkage.
Identifier: GO:0006401
Synonyms: RNA breakdown; RNA catabolism; RNA degradation
Parent terms: is a RNA metabolic process; is a nucleic acid catabolic process
Child terms with annotated genes: RNA fragment catabolic process (1); mitochondrial RNA catabolic process (3); mRNA catabolic process (69); rRNA catabolic process (13); snRNA catabolic process (2); sno(s)RNA catabolic process (2); tRNA decay (10); DNA replication, removal of RNA primer (7); polyadenylation-dependent RNA catabolic process (2); RNA surveillance (19); CUT catabolic process (6)
